# Endothelial cell, Artery, Aortic Aneurysm

Organism: Mus musculus
Source: CellMarker 2.0
Tissue: Artery
Condition: Aortic Aneurysm

Marker genes (5):
- Nts (neurotensin): experiment (PMID 32698686)
- Pecam1 (platelet/endothelial cell adhesion molecule 1): experiment (PMID 32698686)
- Ctla2a (cytotoxic T lymphocyte-associated protein 2 alpha): experiment (PMID 32698686)
- Cldn5 (claudin 5): experiment (PMID 32698686)
- Ccl21a (C-C motif chemokine ligand 21 (serine)): experiment (PMID 32698686)

Cell Ontology: CL:0000115
Papers: Single-Cell Transcriptomic Profiling of Vascular Smooth Muscle Cell Phenotype Modulation in Marfan Syndrome Aortic Aneurysm. Arteriosclerosis, thrombosis, and vascular biology 2020 (PMID 32698686)
